Organism: Homo sapiens
Source: Harmonizome dataset Pathway Commons Protein-Protein Interactions
Set type: interacting protein
Association: protein-protein associations from low-throughput or high-throughput protein-protein interaction data
Measurement: association by data aggregation

Genes (49):
UQCRFS1 OXA1L CANX SSR1 NDUFS8 ATP6V1E1 NHERF1 ONECUT1 NDUFA10 NDUFB9 PDZK1 RAB14 CHCHD2 JUP ATP6V1B1 MRPL23 TOMM20 MRPS26 TCIRG1 PICALM MCPH1 PRR3 UBC EIF4A1 RAB11B
PTRH2 MRPL37 EEF1A1 MRPS28 MRPL10 TOMM22 SYNJ2BP MRPS35 HNF1A MRPL24 UBQLN1 SLC30A5 MMGT1 NFKB1 NDUFA2 RAB31 HNF4A NDUFA9 VAMP2 RDX NHERF4 SHANK3 TOMM70 AZIN1

Gene set: ABCC2
ATP-binding cassette, sub-family C (CFTR/MRP), member 2. The protein encoded by this gene is a member of the superfamily of ATP-binding cassette (ABC) transporters. ABC proteins transport various molecules across extra- and intra-cellular membranes. ABC genes are divided into seven distinct subfamilies (ABC1, MDR/TAP, MRP, ALD, OABP, GCN20, White). This protein is a member of the MRP subfamily which is involved in multi-drug resistance. This protein is expressed in the canalicular (apical) part of the hepatocyte and functions in biliary transport. Substrates include anticancer drugs such as vinblastine; therefore, this protein appears to contribute to drug resistance in mammalian cells. Several different mutations in this gene have been observed in patients with Dubin-Johnson syndrome (DJS), an autosomal recessive disorder characterized by conjugated hyperbilirubinemia. [provided by RefSeq, Jul 2008] (NCBI Entrez Gene Database, 1244)
Link: http://www.ncbi.nlm.nih.gov/gene/1244
